GO term: mammary gland development
Species: Bos taurus
Database: Gene Ontology annotations
Description: The process whose specific outcome is the progression of the mammary gland over time, from its formation to the mature structure. The mammary gland is a large compound sebaceous gland that in female mammals is modified to secrete milk. Its development starts with the formation of the mammary line and ends as the mature gland cycles between nursing and weaning stages.
Identifier: GO:0030879
Parent terms: is a gland development
Child terms with annotated genes: lactation (7); mammary gland morphogenesis (2); mammary gland epithelium development (9); mammary gland lobule development (2)
Aspect: biological process
Evidence codes: IBA biological aspect of ancestor; IEA electronic annotation; ISS sequence or structural similarity

Genes annotated directly (4):
- ERBB4 (erb-b2 receptor tyrosine kinase 4): involved in, IEA
- ARHGAP35 (Rho GTPase activating protein 35): involved in, IEA
- NOTCH4 (notch receptor 4): involved in, IEA
- STAT5A (signal transducer and activator of transcription 5A): involved in, ISS

Genes annotated directly: involved in, IBA (6):
CSH2, PRL, PRP1, PRP2, PRP3, PRP4

Further genes annotated to more specific terms (15):
- CSN2 (casein beta)
- CSN3 (casein kappa)
- ELF3 (E74 like ETS transcription factor 3)
- FOXB1 (forkhead box B1)
- ID2 (inhibitor of DNA binding 2)
- IRF6 (interferon regulatory factor 6)
- LATS1 (large tumor suppressor kinase 1)
- OXTR (oxytocin receptor)
- SCRIB (scribble planar cell polarity protein)
- SRC (SRC proto-oncogene, non-receptor tyrosine kinase)
- STAT5B (signal transducer and activator of transcription 5B)
- WNT2 (Wnt family member 2)
- WNT4 (Wnt family member 4)
- WNT7B (Wnt family member 7B)
- ZNF703 (zinc finger protein 703)
